# hypogonadotropic hypogonadism 11 with or without anosmia

Organism: Homo sapiens
Source: Alliance of Genome Resources disease annotations
Evidence codes: IAGP association of genotype and phenotype; IEA electronic annotation

A hypogonadotropic hypogonadism that has material basis in homozygous mutation in the TACR3 gene on chromosome 4q24.

Associated genes (1):
- TACR3 (tachykinin receptor 3): implicated via orthology, IEA based on Tacr3 (Mmu) | implicated, IAGP

Identifier: DOID:0090071
Synonyms: HH11; TACR3-related condition
Parent terms: is a autosomal recessive disease; is a hypogonadotropic hypogonadism; is a Olfaction Disorders
